Organism: Homo sapiens
Source: ChEA3 tissue library, urinary
Content: genes co-expressed with the factor in samples of this tissue

Co-expressed genes (300):
LAGE3, MRPL12, MESP2, SAC3D1, C19orf81, UBE2S, DYNC2I2, FKBPL, FNDC10, TIGD3, UBE2M, ADISSP, OR2B6, PRPF19, NAA10, RPS2, PPAN, CLPP, RPL8, CLPSL2, OXLD1, MRPL2, SLC39A3, TUBG1, RNASEH2A,
TIMM17B, CFAP119, RANGAP1, VAX2, CALY, FBL, CD320, BCL2L12, RDM1, EPOP, MIF, TMUB1, PUSL1, ARMC6, MRPL38, PSMG3, YDJC, NICOL1, STRA13, KLHDC3, HDHD5, SPINK2, THAP7, MTFP1, FZD9,
C9orf40, NAXE, NT5C3B, RPRML, WDR46, SNRPA, RPL23AP94, POMGNT2, BYSL, MRPS34, MLST8, COMTD1, MRPL37, H2AX, MYBL2, PFDN6, DHX16, PPCDC, HIRIP3, SGTA, TEDC1, FARSA, CDC34, RPP25, BOP1,
CDKN2A, ATAD3A, ADCK2, NCKIPSD, RUVBL2, C19orf73, POLA2, DDX49, CDC20, PPFIA3, LHX2, MAP2K2, PGP, SPDYC, SMKR1, MZT2A, TEDC2, PSMD3, CCDC124, POC1A, NAT14, GADD45GIP1, DPF1, JMJD4, NFKBIL1,
NOC2L, NDUFAF8, TMEM161A, BOLA2B, ASF1B, SNRPB, PDXP, GEMIN7, KLF14, MRM3, KPTN, MRPL4, CDCA5, SRM, UBL7, LRRC46, TAF15, DLX4, FEN1, POLR3H, PAM16, ABCF1, RFC2, NDUFB10, FBXW9,
PEF1, NPAS1, EXOSC5, ZNF768, NDUFB11, MAP6D1, PYCR3, SNRPC, RPS15, CERS1, THOP1, TOMM40, LSM4, POP7, RP5-994D16.12, PIH1D1, NOC4L, PKMYT1, PREB, NUDC, PPP4C, TRAIP, SLC35D3, RP11-259G18.1, UBE2J2,
RPUSD1, RPL36, HROB, TMEM160, HGH1, NME1, ALYREF, NABP2, UFSP1, HMGN2, NTMT1, BIRC5, POLR2E, MZT2B, CRYGD, RAC3, NSUN5, CDC25A, PITX3, ELP5, RNF40, TLCD1, NKX2-5, ERAL1, NTHL1,
CCHCR1, NHP2, AURKAIP1, DEAF1, HAUS7, DNAAF5, RNASEH2C, WDR18, DADB-110M10.7, XXBAC-BPG32J3.19, EIF4A3, DUS1L, NPM3, MRPL11, EMC9, NRGN, PAXX, GRK6, TMEM52, PKN3, MPV17L2, NELFE, ELOF1, RNF187, WDR54,
RP11-536C10.19, DCTPP1, RP11-452G18.2, ICMT, MRPL23, LRWD1, MAD2L2, ERCC2, CDC45, TK1, BARHL2, BRSK2, RPA2, MRPS26, COPS3, REEP2, AC007325.4, RAD54L, CILP2, CDT1, RPSA, NADK, MAD1L1, CHAF1A, PRMT5,
GBX1, NKX2-8, BCKDK, APEX2, HDDC3, TMEM121, POLR2F, MRPL28, PLK1, CDK5, IPO4, B3GALT6, ZWINT, RPL27, TAB1, PRCC, CDPF1, FSD1, DMRTA2, AKT1S1, MPP2, IFRD2, TRMT61A, APRT, CCDC22,
TCF19, STOML2, PTF1A, NCLN, ESS2, EXOSC4, TOR2A, PELP1, RECQL4, NDUFA11, STK32C, SDHAF1, TMEM106C, SNAP47, CDX2, PES1, NUDT1, SLC27A4, TSEN54, ADAT3, SLC66A1, AP2S1, DHX30, URAD, PSMC3IP,
SSRP1, CDKN2C, NDUFS8, RPS19BP1, MRM1, BABAM1, SMPD4, POLR2I, GPS1, CTB-50L17.10, LBX1, HSPBP1, SIGMAR1, RPS10, ZNHIT2, UBQLN4, PIN1, PYCR1, BTBD6, VGLL2, PPP5C, RPP21, TIMM13, ABT1, NANOS2

Transcription factor: MESP1 (mesoderm posterior bHLH transcription factor 1)
